GO term: selenocysteine-tRNA ligase activity
Species: Mus musculus
Database: Gene Ontology annotations
Description: Catalysis of the reaction: tRNASec + L-Ser + ATP = Ser-tRNASec + AMP + diphosphate.
Identifier: GO:0098619
Parent terms: is a aminoacyl-tRNA ligase activity
Aspect: molecular function
Evidence codes: IDA direct assay; IEA electronic annotation; ISO sequence orthology; ISS sequence or structural similarity

Genes annotated directly (1):
- Sars1 (seryl-tRNA synthetase 1): enables, IDA (part of selenium compound metabolic process) PMID:1622399; ISS; IEA; ISO
